Gene list: regulation of dendritic spine morphogenesis
Species: Homo sapiens
Database: Harmonizome dataset GO Biological Process Annotations 2015
Description: Any process that modulates the rate, frequency, or extent of dendritic spine morphogenesis, the process in which the anatomical structures of a dendritic spine are generated and organized. A dendritic spine is a protrusion from a dendrite and a specialized subcellular compartment involved in synaptic transmission. (Gene Ontology, GO_0061001)
Link: http://amigo.geneontology.org/amigo/term/GO:0061001
Set type: biological process

Genes (23):
- CAMK2B (calcium/calmodulin dependent protein kinase II beta)
- CAPRIN1 (cell cycle associated protein 1)
- CAPRIN2 (caprin family member 2)
- CDK5 (cyclin dependent kinase 5)
- CDK5R1 (cyclin dependent kinase 5 regulatory subunit 1)
- CFL1 (cofilin 1)
- CFL2 (cofilin 2)
- CUX2 (cut like homeobox 2)
- EFNA1 (ephrin A1)
- EPHA4 (EPH receptor A4)
- GPRASP3 (G protein-coupled receptor associated sorting protein family member 3)
- ITPKA (inositol-trisphosphate 3-kinase A)
- LRP8 (LDL receptor related protein 8)
- LRRK2 (leucine rich repeat kinase 2)
- NGEF (neuronal guanine nucleotide exchange factor)
- NLGN3 (neuroligin 3)
- PAK3 (p21 (RAC1) activated kinase 3)
- PDLIM5 (PDZ and LIM domain 5)
- PTEN (phosphatase and tensin homolog)
- RELN (reelin)
- SHANK3 (SH3 and multiple ankyrin repeat domains 3)
- SIPA1L1 (signal induced proliferation associated 1 like 1)
- SRCIN1 (SRC kinase signaling inhibitor 1)
